Disease: Postaxial Polydactyly, Type A7
Species: Homo sapiens
Database: Rat Genome Database disease ontology annotations
Description: Postaxial polydactyly restricted to the feet, with well-developed nails present on the extra digits and attachment of both the fifth and sixth toes to a broad 2-headed fifth metatarsal. (OMIM)
Identifier: DOID:9009200
Synonyms: IQCE-RELATED CONDITION; PAPA7
Parent terms: is a Postaxial Polydactyly
Evidence codes: IAGP association of genotype and phenotype

Genes annotated directly (1):
- IQCE (IQ motif containing E): IAGP from ClinVar; IAGP from OMIM; IAGP from ClinVar PMID:25741868; 1 more
